Organism: Sus scrofa
Source: Gene Ontology annotations
Aspect: biological process
Evidence codes: IEA electronic annotation

Genes annotated directly: involved in, IEA (4):
CD24, CXCL8, IL10, TNFAIP3

Further genes annotated to more specific terms (126):
- ABCA1 (ATP binding cassette subfamily A member 1)
- ACOD1 (aconitate decarboxylase 1)
- ADAM17 (ADAM metallopeptidase domain 17)
- ADAM9 (ADAM metallopeptidase domain 9)
- AHR (aryl hydrocarbon receptor)
- AKAP8 (A-kinase anchoring protein 8)
- AMCF-II (alveolar macrophage-derived chemotactic factor-II)
- AXL (AXL receptor tyrosine kinase)
- BPI (bactericidal permeability increasing protein)
- CACTIN (cactin, spliceosome C complex subunit)
- CASP1 (caspase 1)
- CASP7 (caspase 7)
- CCL27 (C-C motif chemokine ligand 27)
- CD14 (CD14 molecule)
- CD180 (CD180 molecule)
- CD6 (CD6 molecule)
- CHMP5 (charged multivesicular body protein 5)
- CITED1 (Cbp/p300 interacting transactivator with Glu/Asp rich carboxy-terminal domain 1)
- CTR9 (CTR9 homolog, Paf1/RNA polymerase II complex component)
- CX3CR1 (C-X3-C motif chemokine receptor 1)
- CXCL13 (C-X-C motif chemokine ligand 13)
- DAB2IP (DAB2 interacting protein)
- E2F1 (E2F transcription factor 1)
- F2R (coagulation factor II thrombin receptor)
- FER (FER tyrosine kinase)
- GCH1 (GTP cyclohydrolase 1)
- GFI1 (growth factor independent 1 transcriptional repressor)
- GSK3A (glycogen synthase kinase 3 alpha)
- HAVCR2 (hepatitis A virus cellular receptor 2)
- HMGB2 (high mobility group box 2)
- IFNAR1 (interferon alpha and beta receptor subunit 1)
- IL12A (interleukin 12A)
- IL18 (interleukin 18)
- IL1A (interleukin 1 alpha)
- IL1B (interleukin 1 beta)
- IL23R (interleukin 23 receptor)
- INAVA (innate immunity activator)
- IRAK1 (interleukin 1 receptor associated kinase 1)
- IRAK2 (interleukin 1 receptor associated kinase 2)
- IRAK4 (interleukin 1 receptor associated kinase 4)
- IRF5 (interferon regulatory factor 5)
- JAK2 (Janus kinase 2)
- JUN (Jun proto-oncogene, AP-1 transcription factor subunit)
- LBP (lipopolysaccharide binding protein)
- LDOC1 (LDOC1 regulator of NFKB signaling)
- LOC100520680 (platelet factor 4)
- LOC110255300
- LOC110258578
- LY96 (lymphocyte antigen 96)
- MALT1 (MALT1 paracaspase)
- MAPK14 (mitogen-activated protein kinase 14)
- MAPKAPK2 (MAPK activated protein kinase 2)
- MAPKAPK3 (MAPK activated protein kinase 3)
- MEF2C (myocyte enhancer factor 2C)
- METTL1 (methyltransferase 1, tRNA methylguanosine)
- MIR224 (microRNA mir-224)
- MIR342 (microRNA mir-342)
- MIR431
- MMP8 (matrix metallopeptidase 8)
- NFKB1 (nuclear factor kappa B subunit 1)
- NFKBIA (NFKB inhibitor alpha)
- NFKBIB (NFKB inhibitor beta)
- NFKBIL1 (NFKB inhibitor like 1)
- NFKBIZ (NFKB inhibitor zeta)
- NOCT (nocturnin)
- NOS1 (nitric oxide synthase 1)
- NOS2 (nitric oxide synthase 2)
- NOS3 (nitric oxide synthase 3)
- NR1D1 (nuclear receptor subfamily 1 group D member 1)
- NR1H3 (nuclear receptor subfamily 1 group H member 3)
- NR1H4 (nuclear receptor subfamily 1 group H member 4)
- NR1I2 (nuclear receptor subfamily 1 group I member 2)
- NUGGC (nuclear GTPase, germinal center associated)
- OTUD5 (OTU deubiquitinase 5)
- PABPN1 (poly(A) binding protein nuclear 1)
- PALM3 (paralemmin 3)
- PELI1 (pellino E3 ubiquitin protein ligase 1)
- PLAA (phospholipase A2 activating protein)
- PLCG2 (phospholipase C gamma 2)
- PLSCR3 (phospholipid scramblase 3)
- PLSCR4 (phospholipid scramblase 4)
- PPBP (pro-platelet basic protein)
- PPM1E (protein phosphatase, Mg2+/Mn2+ dependent 1E)
- PTAFR (platelet activating factor receptor)
- RARA (retinoic acid receptor alpha)
- RELA (RELA proto-oncogene, NF-kB subunit)
- RHOA (ras homolog family member A)
- RPS6KA3 (ribosomal protein S6 kinase A3)
- S100A14 (S100 calcium binding protein A14)
- S100A8 (S100 calcium binding protein A8)
- SBNO2 (strawberry notch homolog 2)
- SCARB1 (scavenger receptor class B member 1)
- SELENOS (selenoprotein S)
- SERPINE1 (serpin family E member 1)
- SGSM2 (small G protein signaling modulator 2)
- SHPK (sedoheptulokinase)
- SLC11A1 (solute carrier family 11 member 1)
- SLPI (secretory leukocyte peptidase inhibitor)
- SMAD6 (SMAD family member 6)
- SNCA (synuclein alpha)
- SSC5D (scavenger receptor cysteine rich family member with 5 domains)
- STAP1 (signal transducing adaptor family member 1)
- TAB2 (TGF-beta activated kinase 1 (MAP3K7) binding protein 2)
- TIRAP (TIR domain containing adaptor protein)
- TLR1 (toll like receptor 1)
- TLR10 (toll like receptor 10)
- TLR2 (toll like receptor 2)
- TLR4 (toll like receptor 4)
- TLR6 (toll like receptor 6)
- TLR9 (toll like receptor 9)
- TNF (tumor necrosis factor)
- TNFRSF11A (TNF receptor superfamily member 11a)
- TNFRSF1A (TNF receptor superfamily member 1A)
- TNFRSF1B (TNF receptor superfamily member 1B)
- TNIP1 (TNFAIP3 interacting protein 1)
- TNIP2 (TNFAIP3 interacting protein 2)
- TNIP3 (TNFAIP3 interacting protein 3)
- TRAF6 (TNF receptor associated factor 6)
- TREM2 (triggering receptor expressed on myeloid cells 2)
- TRIB1 (tribbles pseudokinase 1)
- TRIM41 (tripartite motif containing 41)
- TRIM6 (tripartite motif containing 6)
- VIM (vimentin)
- WNT5A (Wnt family member 5A)
- XBP1 (X-box binding protein 1)
- XIAP (X-linked inhibitor of apoptosis)

GO term: response to molecule of bacterial origin
Any process that results in a change in state or activity of an organism (in terms of movement, secretion, enzyme production, gene expression, etc.) as a result of a stimulus by molecules of bacterial origin such as peptides derived from bacterial flagellin.
Identifier: GO:0002237
Synonyms: response to bacteria associated molecule; response to bacterial associated molecule; response to bacterium associated molecule
Parent terms: is a response to external biotic stimulus; part of response to bacterium
Child terms with annotated genes: detection of molecule of bacterial origin (6); response to bacterial lipoprotein (4); response to peptidoglycan (4); response to lipopolysaccharide (121); response to lipoteichoic acid (3); cellular response to molecule of bacterial origin (91)
